# collagen type vi trimer

Organism: Homo sapiens
Source: Harmonizome dataset COMPARTMENTS Text-mining Protein Localization Evidence Scores
Set type: cellular component
Association: protein-cellular component associations from automated text-mining of biomedical literature
Measurement: association by text-mining

A collagen heterotrimer containing type VI alpha chains in alpha1(VI)alpha2(VI)alpha3(VI) trimers; type VI collagen triple helices associate to form beaded fibrils. (Gene Ontology, GO_0005589)

Genes (93):
- COL6A3 (collagen type VI alpha 3 chain)
- COL6A2 (collagen type VI alpha 2 chain)
- COL14A1 (collagen type XIV alpha 1 chain)
- COL6A1 (collagen type VI alpha 1 chain)
- CNDP1 (carnosine dipeptidase 1)
- RAB42 (RAB42, member RAS oncogene family)
- TNC (tenascin C)
- SMG8 (SMG8 nonsense mediated mRNA decay factor)
- FN1 (fibronectin 1)
- FNDC1 (fibronectin type III domain containing 1)
- CHRNG (cholinergic receptor nicotinic gamma subunit)
- CARD10 (caspase recruitment domain family member 10)
- IL26 (interleukin 26)
- EMILIN1 (elastin microfibril interfacer 1)
- EMILIN2 (elastin microfibril interfacer 2)
- CARD16 (caspase recruitment domain family member 16)
- DCN (decorin)
- MTHFD2 (methylenetetrahydrofolate dehydrogenase (NADP+ dependent) 2, methenyltetrahydrofolate cyclohydrolase)
- CHRND (cholinergic receptor nicotinic delta subunit)
- TNFAIP2 (TNF alpha induced protein 2)
- TGFBR3 (transforming growth factor beta receptor 3)
- ITGA1 (integrin subunit alpha 1)
- NID1 (nidogen 1)
- THBS3 (thrombospondin 3)
- GSTK1 (glutathione S-transferase kappa 1)
- CDK13 (cyclin dependent kinase 13)
- IL33R (interleukin 33 receptor)
- KRTAP1-1 (keratin associated protein 1-1)
- MATN2 (matrilin 2)
- LAMA1 (laminin subunit alpha 1)
- TPBG (trophoblast glycoprotein)
- BGN (biglycan)
- KLF9 (KLF transcription factor 9)
- ARHGAP4 (Rho GTPase activating protein 4)
- ESD (esterase D)
- MRI1 (methylthioribose-1-phosphate isomerase 1)
- REM1 (RRAD and GEM like GTPase 1)
- COL1A1 (collagen type I alpha 1 chain)
- CNDP2 (carnosine dipeptidase 2)
- TSPY1 (testis specific protein Y-linked 1)
- CSPG4 (chondroitin sulfate proteoglycan 4)
- ADAMTS1 (ADAM metallopeptidase with thrombospondin type 1 motif 1)
- TSPY10 (testis specific protein Y-linked 10)
- TSPY3 (testis specific protein Y-linked 3)
- TUBB (tubulin beta class I)
- NUPR1 (nuclear protein 1, transcriptional regulator)
- ADH1B (alcohol dehydrogenase 1B (class I), beta polypeptide)
- MATN1 (matrilin 1)
- KERA (keratocan)
- RAB3B (RAB3B, member RAS oncogene family)
- VWF (von Willebrand factor)
- FBLN2 (fibulin 2)
- THBS2 (thrombospondin 2)
- TGFB3 (transforming growth factor beta 3)
- ASNS (asparagine synthetase (glutamine-hydrolyzing))
- TGFB1 (transforming growth factor beta 1)
- THBS1 (thrombospondin 1)
- S100B (S100 calcium binding protein B)
- NEU2 (neuraminidase 2)
- ADAMTS5 (ADAM metallopeptidase with thrombospondin type 1 motif 5)
- CFB (complement factor B)
- CX3CL1 (C-X3-C motif chemokine ligand 1)
- CSRP3 (cysteine and glycine rich protein 3)
- PRSS1 (serine protease 1)
- PAPPA (pappalysin 1)
- AMBP (alpha-1-microglobulin/bikunin precursor)
- TAP1 (transporter 1, ATP binding cassette subfamily B member)
- TGFBI (transforming growth factor beta induced)
- ALPI (alkaline phosphatase, intestinal)
- PRDX2 (peroxiredoxin 2)
- GDF15 (growth differentiation factor 15)
- CAPNS1 (calpain small subunit 1)
- HAS2 (hyaluronan synthase 2)
- SLC16A3 (solute carrier family 16 member 3)
- ERCC2 (ERCC excision repair 2, TFIIH core complex helicase subunit)
- PRKAR1A (protein kinase cAMP-dependent type I regulatory subunit alpha)
- RPSA (ribosomal protein SA)
- STC1 (stanniocalcin 1)
- FMOD (fibromodulin)
- CFL1 (cofilin 1)
- IL7 (interleukin 7)
- CSF1 (colony stimulating factor 1)
- HTRA1 (HtrA serine peptidase 1)
- DAG1 (dystroglycan 1)
- MPIG6B (megakaryocyte and platelet inhibitory receptor G6b)
- MTM1 (myotubularin 1)
- CCN2 (cellular communication network factor 2)
- CD44 (CD44 molecule (IN blood group))
- COL1A2 (collagen type I alpha 2 chain)
- ANXA6 (annexin A6)
- STAT2 (signal transducer and activator of transcription 2)
- PDE5A (phosphodiesterase 5A)
- DYSF (dysferlin)
